Organism: Drosophila melanogaster
Source: Alliance of Genome Resources disease annotations
Evidence codes: IEA electronic annotation

Associated genes (1):
- DAAM (Dishevelled Associated Activator of Morphogenesis): implicated via orthology, IEA based on DAAM2 (Hsa)

Disease: nephrotic syndrome type 24
A familial nephrotic syndrome characterized by onset of proteinuria and hypoalbuminemia in early childhood, although onset in the second decade has been reported. that has material basis in homozygous or compound heterozygous mutation in the DAAM2 gene on chromosome 6p21.
Identifier: DOID:0061194
Synonyms: DAAM2-RELATED CONDITION; NPHS24
Parent terms: is a autosomal recessive disease; is a familial nephrotic syndrome
